Organism: Homo sapiens
Source: KEA3, ARCHS4.coexp library
Content: genes co-expressed with the kinase across public RNA-seq samples

Co-expressed genes (300):
MNDA, PI4KA, CCDC88B, SUN2, LCP1, STAT5B, ARRB2, GMIP, ITGAX, TBC1D10C, RASGRP2, STXBP2, DOCK2, R3HDM4, PBXIP1, CD37, S1PR4, IRF5, ARAP1, KIAA0513, ABTB1, ADGRG3, JADE2, JAML, HLA-A,
FUT7, PRKD2, ADCY7, EML3, ARHGAP27, CYBA, HLA-E, CAMKK2, WDTC1, TYROBP, PPP1R18, FCN1, FLOT2, RBM38, KCNAB2, FNBP1, LGALS9, EFHD2, WDFY4, ALOX5, PPM1M, MYO1G, OSCAR, SASH3, BTN3A1,
TMC8, HSH2D, ITGB2, UNC93B1, FPR1, DOK3, ABHD17A, APOBR, RPS6KA1, TYK2, CBX7, CYTH1, CYTH4, DGKZ, TRANK1, THEMIS2, PRKCD, STK40, SIRPA, CD79A, SIRPB1, MAN2B1, CFP, PIK3CD, SPN,
LENG8, HCK, MYO1F, GNAI2, NFAM1, ADAR, RASAL3, ELF4, SH3BP1, TSC22D4, DMTN, NLRC4, APBB1IP, ARHGEF2, PROK2, ITPK1, FBRS, CSK, CD22, ATXN7L3, RASSF2, MINK1, TCIRG1, DENND3, LILRB3,
AKNA, NCF1, FAM53B, GLT1D1, ADAM8, GRK6, SEMA4A, NCF4, RELT, IL10RA, NCF1C, TLR8, SH3BP2, FGD3, TLE5, LAPTM5, ITGAL, USF2, CD53, EVL, FCGR3B, LCP2, PPP1R9B, ZBTB7B, ARHGAP25,
VNN2, SORL1, ADGRE5, LILRA6, SYK, IQSEC1, ARHGAP4, P2RY13, MKNK2, MAPK8IP3, FERMT3, SLC12A9, FES, ARHGAP45, FAM78A, NCF1B, ANKRD13D, RASSF5, FAM157A, SECTM1, NCF2, PIK3R5, LSP1, LILRA2, CORO1A,
FFAR2, CTSS, MAP3K3, LRRC25, PSD4, ARHGAP9, SIGLEC14, FMNL1, LILRA1, FPR2, EHBP1L1, SSH2, UNC13D, HLA-B, SIGLEC5, SPI1, CSF2RB, MYO9B, TAP2, MLLT6, RAC2, WIPF1, NLRP1, CARMIL2, PARP10,
RARA, NOD2, CSNK1G2, SHKBP1, CORO7, DENND4B, CCDC69, YPEL3, SEMA4D, NFKB2, SMAP2, MXD1, GRK2, TNFRSF1B, PPP1R16B, PITPNM1, RGS19, CCDC88C, OGFR, TFEB, MX2, KLF2, PTPN6, LIMD2, IL6R,
PARVG, GAS7, LYN, PRKCB, SIRPB2, CXCR2, KLF13, PLEKHO2, MICAL1, PPP6R1, RHOG, STK10, LILRB2, MCL1, FGR, ARHGEF1, WAS, HK3, PLCB2, NRROS, VASP, DNM2, PREX1, EVI2B, ZDHHC18,
RASGRP4, CEACAM3, PIK3R6, PTAFR, MOB3A, ABCA7, SELL, LRCH4, CIITA, GPSM3, LAT2, UBA7, DPEP2, SBNO2, TNK2, MEF2D, TMC6, TNFRSF10C, RNF166, CTDSP1, SAP25, RCSD1, ANXA6, SPOCK2, MARK2,
SIPA1, TAP1, HVCN1, AP5B1, FLI1, HLA-C, ATP2A3, RIPOR2, ACAP1, IL17RA, STAT6, DENND1C, PBX2, DOCK8, HCLS1, LY75, INPP5D, FCER2, CARD11, IL4R, TGFB1, IL16, ICAM3, TYMP, RAPGEF1,
ARHGAP30, XPO6, PACS1, RGS14, CSF3R, LMTK1, ARHGEF18, PSTPIP1, CAMTA2, MMP25, NADK, MBOAT7, PILRA, ADGRE3, TXNIP, RIN3, ATG16L2, NLRC5, CXCR1, TNFRSF14, BLK, BTK, DYSF, FRAT1, NBEAL2

Kinase: PTK2B (protein tyrosine kinase 2 beta)
